negative regulation of axonogenesis
Canis lupus familiaris, Gene Ontology annotations

Any process that stops, prevents, or reduces the frequency, rate or extent of axonogenesis.

Identifier: GO:0050771
Synonyms: down regulation of axonogenesis; down-regulation of axonogenesis; downregulation of axonogenesis
Parent terms: is a negative regulation of neuron projection development; is a negative regulation of neurogenesis; is a regulation of axonogenesis
Regulates: negatively regulates axonogenesis
Child terms with annotated genes: negative regulation of axon extension (7); negative regulation of collateral sprouting (4)
Aspect: biological process
Evidence codes: IEA electronic annotation; ISS sequence or structural similarity

Genes annotated directly (3):
- EFNB3 (ephrin B3): involved in, IEA
- LRP4 (LDL receptor related protein 4): involved in, IEA
- GDI1 (GDP dissociation inhibitor 1): involved in, ISS

Further genes annotated to more specific terms (10):
SEMA3G, MAP2, PTPRS, MT-III, ULK1, EPHA7, DIP2B, RTN4, ULK2, CDKL3
